Organism: Mus musculus
Source: Gene Ontology annotations
Aspect: biological process
Evidence codes: IBA biological aspect of ancestor; IDA direct assay; IEA electronic annotation; IMP mutant phenotype; ISO sequence orthology; ISS sequence or structural similarity

Genes annotated directly (15):
- Actc1 (actin, alpha, cardiac muscle 1): acts upstream of or within, IMP PMID:14605248
- Alkbh4 (alkB homolog 4, lysine demethylase): involved in, ISS; IBA; IEA; ISO
- Cdc42bpa (CDC42 binding protein kinase alpha): involved in, IBA; ISO
- Cdc42bpb (CDC42 binding protein kinase beta): involved in, IBA; ISO; IEA
- Epb41l4b (erythrocyte membrane protein band 4.1 like 4b): acts upstream of or within, ISO | involved in, IBA
- Epb41l5 (erythrocyte membrane protein band 4.1 like 5): acts upstream of or within, IDA PMID:20103536 | involved in, IBA
- F11r (F11 receptor): involved in, IEA; ISO
- Lurap1 (leucine rich adaptor protein 1): involved in, ISO
- Myh10 (myosin, heavy polypeptide 10, non-muscle): involved in, IBA; IEA; ISO
- Myh14 (myosin, heavy polypeptide 14): involved in, IBA; IEA; ISO
- Myh9 (myosin, heavy polypeptide 9, non-muscle): involved in, IEA; ISO
- Myo18a (myosin XVIIIA): involved in, ISS; ISO
- Phactr1 (phosphatase and actin regulator 1): involved in, IMP PMID:22976292; IEA; ISO
- Tjp1 (tight junction protein 1): involved in, ISO
- Trpm7 (transient receptor potential cation channel, subfamily M, member 7): acts upstream of or within, IDA PMID:16407977

Genes annotated directly: involved in, IBA (4):
Cdc42bpg, Myh11, Rock1, Rock2

Genes annotated directly: involved in, IEA (4):
- Limch1 (LIM and calponin homology domains 1)
- Cnn2 (calponin 2)
- Cnn3 (calponin 3, acidic)
- Cnn1 (calponin 1)

Further genes annotated to more specific terms (93):
Acta1, Actg1, Actn2, Adprhl1, Anln, Arrb1, Bmp10, Capn3, Casq1, Casq2, Cavin4, Cfl2, Cflar, Csrp1, Csrp2, Csrp3, Cul3, Dnm2, Eln, Fam171a1, Fhdc1, Fhod3, Flii, Flnc, Gulp1,
Iqgap1, Iqgap2, Iqgap3, Itgb1, Itgb5, Kctd13, Klhl41, Krt19, Krt8, Ldb3, Lmod1, Lmod2, Lmod3, Luzp1, Mybpc1, Mybpc2, Mybpc3, Mybph, Myh6, Myl2, Myl9, Mylk3, Mylk4, Myom1, Myom2,
Myom3, Myoz1, Myoz2, Myoz3, Mypn, Neb, Nebl, Neurl2, Nkx2-5, Nrap, Pdcd6ip, Pdgfra, Pdgfrb, Pdlim1, Pgm5, Plec, Prkar1a, Prox1, Ptk2b, Racgap1, Rhoa, Rtkn, Six4, Sorbs1, Spag6l,
Src, Srf, Synpo2l, Tcap, Tmod1, Tmod2, Tmod3, Tmod4, Tnfaip1, Tnnt1, Tnnt2, Tnnt3, Tpm1, Ttn, Wdr1, Xirp1, Zeb2, Zyx

GO term: actomyosin structure organization
A process that is carried out at the cellular level which results in the assembly, arrangement of constituent parts, or disassembly of cytoskeletal structures containing both actin and myosin or paramyosin. The myosin may be organized into filaments.
Identifier: GO:0031032
Synonyms: actomyosin organization; actomyosin structure organisation
Parent terms: is a actin cytoskeleton organization
Child terms with annotated genes: myofibril assembly (70); stress fiber assembly (22); actomyosin contractile ring organization (9); sarcomere organization (47); sarcomerogenesis (3)
